# Calpain Inhibitor III

Organism: Homo sapiens
Source: Probes & Drugs

Targets (8):
- AMPC: biochemical pActivity 5.2
- FP2B: biochemical pActivity 5.3
- CAPN1 (calpain 1): biochemical pActivity 7.16; cellular pActivity 7.82
- CAPNS1 (calpain small subunit 1): biochemical pActivity 7.4
- CTSB (cathepsin B): biochemical pActivity 7.02
- CAPN9 (calpain 9): biochemical pActivity 5.79
- CTSL (cathepsin L): biochemical pActivity 8.56
- CAPN2 (calpain 2): biochemical pActivity 6.46
